Organism: Rattus norvegicus
Source: Gene Ontology annotations
Aspect: biological process
Further genes annotated only to more specific terms: 3766
Evidence codes: IEA electronic annotation

Genes annotated directly (1):
- Prdm1 (PR/SET domain 1): involved in, IEA

GO term: cellular developmental process
A biological process whose specific outcome is the progression of a cell over time from an initial condition to a later condition.
Identifier: GO:0048869
Parent terms: is a cellular process; is a developmental process
Child terms with annotated genes: cell fate specification (94); cell fate determination (43); programmed cell death involved in cell development (12); cell differentiation (3765); cell dedifferentiation (7); cell fate commitment (266); cell development (2640); cell maturation (215)
